PRDM11 (PR/SET domain 11) (part 1 of 2)
Homo sapiens, GTRD 20.06

Method: at least one ChIP-seq meta-cluster of the factor in the promoter, -1000 to +100 bp from the transcription start site

Bound genes (4452):
A1BG-AS1, A2M-AS1, AACS, AANAT, AARS1, AARSD1, AASDHPPT, AATF, ABAT, ABCA17P, ABCA3, ABCA7, ABCB10, ABCB9, ABCC11, ABCD2, ABCF3, ABHD10, ABHD11, ABHD14A, ABHD14A-ACY1, ABHD14B, ABHD16A, ABHD6, ABITRAM,
ABR, ABTB2, AC000403.1, AC001226.1, AC002310.2, AC002368.1, AC004080.4, AC004771.3, AC004771.4, AC004895.1, AC005013.1, AC005332.1, AC005332.4, AC005520.5, AC005614.1, AC005786.2, AC006116.9, AC006305.1, AC007250.1, AC007663.4, AC007881.3, AC008115.1, AC008403.3, AC008686.1, AC008875.1,
AC008897.2, AC009097.4, AC009163.7, AC009309.1, AC010198.1, AC010271.2, AC010336.1, AC010487.3, AC010504.1, AC010913.1, AC011455.1, AC011466.1, AC011495.3, AC011500.3, AC011815.1, AC012358.3, AC012368.1, AC013394.1, AC015849.2, AC015912.3, AC016027.1, AC016257.1, AC017100.1, AC020891.1, AC021016.3,
AC021188.1, AC021549.1, AC022726.1, AC022726.2, AC023389.1, AC026471.1, AC027031.2, AC027097.2, AC027514.2, AC034102.6, AC040914.1, AC040963.1, AC044849.1, AC048341.2, AC064801.1, AC068724.1, AC073508.3, AC073896.4, AC073957.1, AC074032.1, AC074212.1, AC078846.1, AC078909.1, AC079305.1, AC079447.1,
AC084864.1, AC087239.1, AC090115.1, AC090213.1, AC090409.2, AC090826.2, AC090912.1, AC092171.4, AC092468.1, AC092535.4, AC092720.1, AC092944.1, AC093010.2, AC093512.1, AC098850.2, AC100778.3, AC100793.2, AC100843.1, AC103843.1, AC104123.1, AC104472.1, AC104564.2, AC104662.2, AC105094.2, AC105137.2,
AC108002.1, AC112236.2, AC114956.1, AC118755.2, AC121338.2, AC130343.2, AC134043.2, AC134349.1, AC136475.3, AC137590.2, AC138207.4, AC139530.1, AC142472.1, AC233280.1, AC233992.3, AC242842.1, ACAA2, ACAD10, ACAD8, ACADM, ACADVL, ACAP2, ACAT1, ACAT2, ACBD4,
ACCS, ACD, ACE, ACER2, ACLY, ACO1, ACOT13, ACOX3, ACP1, ACP6, ACSL1, ACSL3, ACSL4, ACSL6, ACTB, ACTG1P25, ACTN4, ACTR6, ACTR8, ACYP1, ADAM10, ADAM11, ADAM15, ADAMTS6, ADAMTS7P1,
ADAMTSL4, ADAT2, ADCK1, ADCK5, ADGRF3, ADGRL1-AS1, ADH5, ADIPOR2, ADK, ADO, ADORA2A, ADPGK, AEBP2, AF213884.3, AFF1, AFG2A, AFG3L1P, AFG3L2, AFTPH, AGBL3, AGBL5, AGBL5-AS1, AGFG2, AGK, AGK-DT,
AGL, AGPAT3, AGPAT5, AHCTF1, AHCY, AHCYL1, AHSA2P, AIFM1, AK3, AK7, AKAP13, AKAP19, AKAP9, AKIP1, AKIRIN2, AKR1D1, AKR7A2, AKT2, AKT3, AKTIP, AL020997.2, AL021878.2, AL023881.1, AL031432.3, AL031710.2,
AL033528.2, AL034428.1, AL034548.1, AL117335.1, AL132642.1, AL135905.1, AL137856.1, AL138831.1, AL138885.2, AL139424.1, AL157813.1, AL161729.2, AL161756.1, AL162497.1, AL353708.3, AL353801.3, AL354892.1, AL355001.2, AL355472.2, AL356488.2, AL357314.1, AL359258.2, AL359397.1, AL359710.1, AL359711.2,
AL360182.2, AL390816.2, AL391069.3, AL392046.1, AL445490.1, AL445685.1, AL449266.1, AL512625.2, AL590714.1, AL592146.1, AL592494.2, ALAD, ALAS1, ALDH16A1, ALDH1A3, ALDH2, ALDH3A2, ALDOA, ALDOC, ALG2, ALG3, ALG5, ALG8, ALKBH2, ALKBH5,
ALPK1, ALYREF, AMACR, AMBRA1, AMD1, AMDHD1, AMH, AMZ2, AMZ2P1, ANAPC1, ANAPC11, ANAPC13, ANAPC2, ANAPC7, ANGEL2, ANKAR, ANKHD1, ANKHD1-DT, ANKHD1-EIF4EBP3, ANKLE2, ANKRD11, ANKRD12, ANKRD13A, ANKRD18B, ANKRD19P,
ANKRD20A11P, ANKRD20A5P, ANKRD24, ANKRD26, ANKRD34A, ANKRD34B, ANKRD36BP2, ANKRD37, ANKRD42, ANKRD42-DT, ANKRD52, ANKRD54, ANKRD63, ANKRD7, ANKZF1, ANO6, ANP32E, ANXA3, ANXA4, AOPEP, AP000347.2, AP000350.5, AP000697.1, AP000755.2, AP001062.2,
AP001107.3, AP001267.1, AP001269.4, AP001412.1, AP002433.1, AP002478.2, AP004609.3, AP005329.3, AP1G2, AP1M1, AP1S3, AP3B1, AP3S1, AP5M1, APBA3, APBB3, APC, APC2, APEX2, API5, APIP, APLF, APOLD1, APOO, APOOP2,
APTR, APTX, AQP11, ARAP1, ARB2A, ARF4, ARFGEF1-DT, ARFIP1, ARHGAP11A, ARHGAP11B-DT, ARHGAP21, ARHGAP26, ARHGAP31, ARHGAP31-AS1, ARHGAP44, ARHGEF26-AS1, ARHGEF37, ARHGEF6, ARHGEF7, ARHGEF9, ARID1A, ARID2, ARID4B, ARIH1, ARK2N,
ARL1, ARL13B, ARL15, ARL16, ARL3, ARL5A, ARL6IP1, ARMC2, ARMC5, ARMC6, ARMC7, ARMC8, ARPC1B, ARPC2, ARPC5L, ARPIN, ARPIN-AP3S2, ARRB2, ARRDC3, ARSG, ARSK, ASB16-AS1, ASB7, ASB8, ASCC1,
ASCC2, ASF1B, ASH1L, ASNS, ASNSD1, ASPNAT, ASXL1, ASXL2, ATAD2B, ATAD3A, ATF4, ATF5, ATF7IP, ATG10, ATG12, ATG16L2, ATG2B, ATG3, ATG5, ATG7, ATG9A, ATL1, ATL2, ATN1, ATOH1,
ATP10D, ATP11C, ATP13A2, ATP13A4, ATP1A1, ATP1B1, ATP2B1, ATP2B1-AS1, ATP5F1A, ATP5MC2, ATP5ME, ATP5MG, ATP5PB, ATP5PO, ATP6V0A1, ATP6V0E2, ATP6V0E2-AS1, ATP6V1B2, ATP6V1C1, ATP6V1C2, ATP6V1D, ATP6V1F, ATP6V1H, ATP8B1, ATP8B1-AS1,
ATP8B2, ATP9B, ATPAF2, ATRX, ATXN7, ATXN7L3B, AUNIP, AURKA, AUTS2, AVPI1, AVPR1B, AVPR1B-DT, AXDND1, B3GALNT1, B3GALT9, B3GNT5, B4GALNT1, B4GALT6, B9D1, BACH2, BANF1, BANK1, BANP, BAP1, BARHL1,
BASP1, BAX, BAZ2B, BBOF1, BBS2, BBS9, BCAR3, BCAT1, BCL10, BCL11A, BCL2, BCL2L12, BCL6, BCL7A, BCLAF1, BCOR, BCORL1, BCR, BCRP8, BFSP1, BHLHE40, BHLHE41, BICDL1, BICRA, BIRC2,
BIRC6, BISPR, BLCAP, BLOC1S2, BLOC1S4, BLTP1, BLTP2, BMP6, BMPER, BNIP3, BOLL, BORA, BORCS5, BORCS7, BORCS8, BRAP, BRCA1, BRCA2, BRD10, BRD2, BRF1, BRK1, BRME1, BRPF1, BRSK1,
BSCL2, BSG, BST1, BST2, BTD, BTF3, BTG1, BUD13, BUD13-DT, BX323046.1, BYSL, BZW1, BZW1-AS1, C10orf88, C11orf71, C12orf43, C12orf75, C14orf132, C15orf40, C15orf61, C17orf75, C18orf32, C18orf54, C19orf53, C1GALT1C1,
C1orf174, C1orf35, C1orf50, C1orf74, C1QBP, C22orf23, C2CD3, C2CD5, C2orf15, C2orf42, C3orf18, C3orf38, C3orf70, C4orf36, C4orf46, C5orf34, C6orf136, C8G, C8orf44, C9orf72, CA5BP1, CAAP1, CAB39, CABIN1, CACFD1,
CACNA2D4, CADPS, CAGE1, CALHM6, CALM1, CALM2, CAMKMT, CAMSAP1, CAMSAP2, CAMSAP3, CAMTA2, CANT1, CANX, CAPN10, CAPN10-DT, CAPNS1, CAPRIN2, CARD8, CARNMT1, CARS2, CASC11, CASC3, CASKIN2, CASP2, CAST,
CAT, CATSPERD, CAVIN3, CBFA2T2, CBFB, CBLN2, CBR1, CBX5, CBY1, CC2D1A, CC2D1B, CCDC106, CCDC110, CCDC117, CCDC12, CCDC121, CCDC125, CCDC126, CCDC127, CCDC134, CCDC150, CCDC163, CCDC167, CCDC174, CCDC18,
CCDC24, CCDC30, CCDC38, CCDC39-AS1, CCDC47, CCDC59, CCDC6, CCDC61, CCDC68, CCDC7, CCDC77, CCDC83, CCDC87, CCDC97, CCND2, CCNDBP1, CCNE2, CCNI, CCNL1, CCNO, CCNO-DT, CCNQ, CCNT1, CCNT2, CCNY,
CCPG1, CCS, CCT2, CCT3, CCT6A, CCT8, CCZ1P1, CD164, CD274, CD320, CD55, CDAN1, CDC14B, CDC42, CDC42SE1, CDC42SE2, CDC50A, CDC7, CDCA5, CDH20, CDK17, CDK18, CDK2AP1, CDK4, CDK5R1,
CDK5RAP2, CDK6, CDK6-AS1, CDK8, CDKL1, CDKN2AIP, CDKN2B, CDKN2C, CDNF, CDPF1, CDR2, CDR2-DT, CDS2, CDT1, CEBPB-AS1, CEBPG, CEBPZ, CEBPZOS, CECR2, CELF1, CELF6, CELSR1, CEMIP2, CEMP1, CENATAC,
CENPA, CENPBD1P, CENPF, CENPI, CENPK, CENPO, CENPP, CENPS, CENPS-CORT, CENPT, CENPU, CEP104, CEP135, CEP15, CEP170, CEP19, CEP20, CEP250, CEP295, CEP43, CEP57L1, CEP63, CEP68, CEP76, CEP78,
CEP85, CEROX1, CFAP119, CFAP161, CFAP206, CFAP20DC, CFAP36, CFAP410, CFAP418, CFAP52, CFAP53, CFAP61, CFAP96, CFDP1, CFLAR, CGB7, CGGBP1, CHAF1A, CHCHD10, CHCHD4, CHCHD7, CHD1, CHD8, CHD9, CHFR,
CHGB, CHIC2, CHKA, CHKB, CHKB-CPT1B, CHLSN, CHML, CHMP1B, CHMP2A, CHMP2B, CHMP3, CHMP7, CHN1, CHN2, CHORDC1, CHPF, CHPT1, CHST2, CHSY1, CHTOP, CIAO3, CIB1, CIC, CIPC, CISD3,
CIZ1, CKLF, CKLF-CMTM1, CKS2, CLASP2, CLCC1, CLCN2, CLCN3, CLCN5, CLGN, CLHC1, CLIC4, CLK3, CLN5, CLN8, CLN8-AS1, CLNS1A, CLOCK, CLSPN, CLTA, CMTR2, CNGA1, CNIH1, CNKSR2, CNN3,
CNOT1, CNOT2, CNOT4, CNOT6L, CNOT8, CNOT9, CNP, CNPPD1, CNPY2, CNR1, CNST, CNTLN, CNTN5, CNTROB, COA5, COBLL1, COG2, COG6, COG7, COL19A1, COL4A3, COL4A4, COMMD2, COMMD3, COMMD3-BMI1,
COMMD4, COMMD8, COP1, COPG1, COPG2, COPZ1, COQ2, COQ6, COQ8A, CORO2B, CORO6, CORO7, COX10, COX14, COX15, COX17, COX19, COX4I1, COX6A1, COXFA4, CPD, CPEB2, CPEB2-DT, CPLANE2, CPNE1,
CPPED1, CPSF1, CPSF7, CPT1C, CPTP, CPVL, CRACD, CRADD, CREB1, CREB3L2, CREB3L4, CREBZF, CRELD1, CREM, CRIPT, CRK, CRNKL1, CROCCP2, CROCCP3, CROT, CRPPA, CRTC3, CRYBG3, CRYL1, CRYZ,
CS, CSAD, CSDE1, CSE1L-DT, CSNK1A1, CSNK1E, CSNK2A2IP, CSTF1, CT62, CT70, CTBP1, CTBP1-DT, CTDP1, CTDSP1, CTDSP2, CTDSPL2, CTH, CTSC, CTTNBP2, CUTC, CWF19L2, CXCR5, CXorf38, CXorf58, CXXC4-AS1,
CXXC5, CXXC5-AS1, CYB561, CYB5B, CYB5D1, CYCS, CYP1A1, CYP1B1, CYP26A1, CYP2E1, CYP2R1, CYP39A1, CYREN, CYRIB, CYSRT1, CYTH2, CZIB, CZIB-DT, DAB1, DAD1, DAGLB, DALRD3, DAP3, DAZAP1, DCAF12,
DCAF17, DCAF6, DCAF8, DCLRE1C, DCP2, DCPH1, DCTD, DCTN1, DCTN5, DCUN1D4, DCXR, DCXR-DT, DDHD2, DDIAS, DDX11, DDX11-AS1, DDX17, DDX18, DDX19B, DDX27, DDX39A, DDX3X, DDX41, DDX42, DDX56,
DDX59, DDX6, DEDD2, DEGS2, DEMA1, DENND1B, DENND2B, DENND5A, DENND5B, DENND5B-AS1, DENND6A, DENND6A-DT, DENR, DESI1, DFFB, DGAT1, DGKE, DGKG, DGLUCY, DGUOK, DHCR24, DHCR7, DHDDS, DHFR2, DHH-AS1,
DHODH, DHRS7, DHRS7B, DHX15, DHX34, DHX9, DIAPH2, DICER1, DICER1-AS1, DIDO1, DIPK1A, DIPK2A, DIS3, DISP2, DISP3, DIXDC1, DLAT, DLD, DLEU2, DLG4, DLX2, DLX2-DT, DLX6, DMAC2L, DMRT2,
DNAAF10, DNAAF19, DNAAF4, DNAAF4-CCPG1, DNAI1, DNAI7, DNAJA1, DNAJA3, DNAJB1, DNAJB11, DNAJB2, DNAJB4, DNAJB6, DNAJB9, DNAJC11, DNAJC14, DNAJC19, DNAJC22, DNAJC28, DNAJC4, DNAJC5, DNASE1, DNM1, DNMT1, DNMT3A,
DNPH1, DOCK4, DOCK8, DONSON, DPF2, DPH1, DPH5, DPH5-DT, DPH6, DPH6-DT, DPY19L2P2, DPY19L2P3, DPY19L3, DPY19L3-DT, DPYSL2, DRC5, DRC8, DSG2, DSN1, DST, DSTYK, DTL, DTNB, DTNBP1, DTWD1,
DUBR, DUS2, DUSP10, DUSP16, DUSP18, DUSP28, DUSP6, DUT, DYM, DYNC2H1, DYNC2I1, DYNC2I2, DYNC2LI1, DYNLL2-DT, DYNLT2B, DYRK1B, DZANK1, E2F6, E2F7, E2F8, EBP, ECE2, ECHDC2, ECI2, ECI2-DT,
ECPAS, EDC4, EEF1A1, EEF1A1P23, EEF1A1P26, EEF1AKMT1, EEF1AKMT2, EEF1D, EEF1G, EEF2, EFCAB5, EFCAB6, EFHC1, EFNA1, EFNB1, EFNB2, EFR3B, EFTUD2, EGLN1, EGLN2, EGR3, EHBP1L1, EID1, EID2B, EIF1,
EIF1AD, EIF1B, EIF2A, EIF2AK1, EIF2B1, EIF2B3, EIF2B4, EIF2D, EIF2S1, EIF2S2, EIF3G, EIF3H, EIF3K, EIF3L, EIF4A2, EIF4E2, EIF4ENIF1, EIF4G1, EIF4G3, EIF5A2, EIPR1, ELAC2, ELAPOR2, ELF1, ELF2,
ELL2, ELOF1, ELOVL1, ELOVL3, ELOVL5, ELOVL7, ELP1, ELP2, ELP4, ELP6, EMBP1, EMC10, EMC6, EMC8, EML6, EMSY, EMSY-DT, EMX1, ENC1, ENDOG, ENKUR, ENO2, ENOPH1, ENSA, ENSG00000064489,
ENSG00000105793, ENSG00000111780, ENSG00000115239, ENSG00000119812, ENSG00000144785, ENSG00000145075, ENSG00000145391, ENSG00000145979, ENSG00000166848, ENSG00000170919, ENSG00000176124, ENSG00000176700, ENSG00000178636, ENSG00000181222, ENSG00000182621, ENSG00000184220, ENSG00000186184, ENSG00000186301, ENSG00000186369, ENSG00000196605, ENSG00000196741, ENSG00000197536, ENSG00000197912, ENSG00000198948, ENSG00000203441,
ENSG00000203709, ENSG00000204685, ENSG00000206120, ENSG00000206828, ENSG00000212127, ENSG00000212978, ENSG00000213234, ENSG00000213888, ENSG00000214265, ENSG00000214318, ENSG00000214347, ENSG00000214826, ENSG00000215447, ENSG00000215464, ENSG00000223478, ENSG00000223653, ENSG00000223725, ENSG00000223734, ENSG00000223813, ENSG00000224043, ENSG00000224161, ENSG00000224311, ENSG00000225264, ENSG00000225446, ENSG00000225675,
ENSG00000225938, ENSG00000226200, ENSG00000226419, ENSG00000226435, ENSG00000226856, ENSG00000226886, ENSG00000227110, ENSG00000227799, ENSG00000228015, ENSG00000228175, ENSG00000228265, ENSG00000228393, ENSG00000228616, ENSG00000228782, ENSG00000228801, ENSG00000229766, ENSG00000229862, ENSG00000230124, ENSG00000230530, ENSG00000230658, ENSG00000230832, ENSG00000231187, ENSG00000231441, ENSG00000231584, ENSG00000231770,
ENSG00000231840, ENSG00000231909, ENSG00000232065, ENSG00000232098, ENSG00000232480, ENSG00000233108, ENSG00000233203, ENSG00000233396, ENSG00000234026, ENSG00000234233, ENSG00000234590, ENSG00000235910, ENSG00000236021, ENSG00000236200, ENSG00000236514, ENSG00000236617, ENSG00000236677, ENSG00000237945, ENSG00000238058, ENSG00000238290, ENSG00000239969, ENSG00000240790, ENSG00000241810, ENSG00000242073, ENSG00000242097,
ENSG00000242759, ENSG00000244513, ENSG00000244573, ENSG00000244879, ENSG00000245904, ENSG00000246095, ENSG00000246263, ENSG00000246889, ENSG00000248050, ENSG00000249141, ENSG00000249673, ENSG00000249738, ENSG00000249741, ENSG00000249898, ENSG00000250159, ENSG00000250222, ENSG00000250634, ENSG00000250654, ENSG00000250938, ENSG00000251298, ENSG00000251396, ENSG00000251405, ENSG00000252139, ENSG00000252211, ENSG00000253603,
ENSG00000253720, ENSG00000253959, ENSG00000254590, ENSG00000254732, ENSG00000254762, ENSG00000254779, ENSG00000254791, ENSG00000254854, ENSG00000255045, ENSG00000255104, ENSG00000255121, ENSG00000255236, ENSG00000255439, ENSG00000255507, ENSG00000255508, ENSG00000255663, ENSG00000255730, ENSG00000255921, ENSG00000255966, ENSG00000256028, ENSG00000256591, ENSG00000256632, ENSG00000256966, ENSG00000257052, ENSG00000257135,
ENSG00000257252, ENSG00000257303, ENSG00000257327, ENSG00000257433, ENSG00000258017, ENSG00000258186, ENSG00000258285, ENSG00000258384, ENSG00000258539, ENSG00000258653, ENSG00000258658, ENSG00000258704, ENSG00000258999, ENSG00000259164, ENSG00000259251, ENSG00000259347, ENSG00000259404, ENSG00000259424, ENSG00000259475, ENSG00000259522, ENSG00000259595, ENSG00000259609, ENSG00000259753, ENSG00000259843, ENSG00000260018,
ENSG00000260031, ENSG00000260081, ENSG00000260093, ENSG00000260101, ENSG00000260233, ENSG00000260282, ENSG00000260342, ENSG00000260572, ENSG00000260608, ENSG00000260669, ENSG00000260729, ENSG00000260774, ENSG00000260806, ENSG00000260874, ENSG00000260992, ENSG00000261459, ENSG00000261514, ENSG00000261717, ENSG00000261804, ENSG00000262660, ENSG00000262728, ENSG00000263307, ENSG00000263884, ENSG00000264193, ENSG00000264350,
ENSG00000264860, ENSG00000267002, ENSG00000267059, ENSG00000267121, ENSG00000267278, ENSG00000267282, ENSG00000267312, ENSG00000267314, ENSG00000267322, ENSG00000267325, ENSG00000267340, ENSG00000267472, ENSG00000267475, ENSG00000267552, ENSG00000267597, ENSG00000267740, ENSG00000267742, ENSG00000267750, ENSG00000267751, ENSG00000268133, ENSG00000268230, ENSG00000268790, ENSG00000269026, ENSG00000269139, ENSG00000269181,
ENSG00000269388, ENSG00000269514, ENSG00000269533, ENSG00000269755, ENSG00000269800, ENSG00000269961, ENSG00000270024, ENSG00000270177, ENSG00000270316, ENSG00000270393, ENSG00000270427, ENSG00000270604, ENSG00000270673, ENSG00000270775, ENSG00000271002, ENSG00000271022, ENSG00000271119, ENSG00000271335, ENSG00000271380, ENSG00000271443, ENSG00000271741, ENSG00000271784, ENSG00000271853, ENSG00000271857, ENSG00000271938,
ENSG00000271949, ENSG00000271991, ENSG00000272146, ENSG00000272162, ENSG00000272205, ENSG00000272410, ENSG00000272459, ENSG00000272525, ENSG00000272556, ENSG00000272562, ENSG00000272657, ENSG00000272677, ENSG00000272693, ENSG00000272741, ENSG00000272762, ENSG00000272772, ENSG00000272888, ENSG00000272896, ENSG00000272931, ENSG00000272933, ENSG00000272969, ENSG00000272980, ENSG00000273015, ENSG00000273025, ENSG00000273179,
ENSG00000273184, ENSG00000273249, ENSG00000273269, ENSG00000273297, ENSG00000273432, ENSG00000274322, ENSG00000274760, ENSG00000275630, ENSG00000275645, ENSG00000275646, ENSG00000276087, ENSG00000276089, ENSG00000276528, ENSG00000276958, ENSG00000277460, ENSG00000277524, ENSG00000277922, ENSG00000278773, ENSG00000278939, ENSG00000278952, ENSG00000278993, ENSG00000279140, ENSG00000279204, ENSG00000279259, ENSG00000279306,
ENSG00000279329, ENSG00000279407, ENSG00000279441, ENSG00000279742, ENSG00000279753, ENSG00000280186, ENSG00000280211, ENSG00000280331, ENSG00000280367, ENSG00000280414, ENSG00000280426, ENSG00000280440, ENSG00000280671, ENSG00000280717, ENSG00000280987, ENSG00000281311, ENSG00000281501, ENSG00000282206, ENSG00000282278, ENSG00000282527, ENSG00000282682, ENSG00000282836, ENSG00000283208, ENSG00000283233, ENSG00000283352,
ENSG00000283549, ENSG00000283580, ENTPD3-AS1, ENTPD6, EOGT, EOMES, EP300, EP400, EP400P1, EPC1, EPC1-AS1, EPCIP-AS1, EPDR1, EPG5, EPHA3, EPHA4, EPHB2, EPHX1, EPRS1, EPS15L1, EPSTI1, ERAL1, ERBB3, ERCC2, ERCC5,
ERCC6, ERCC6L2, ERCC6L2-AS1, ERCC8, ERGIC3, ERICH1, ERICH5, ERN1, ERO1B, ERRFI1, ERVK3-1, ESR2, ESYT1, ESYT2, ETFB, ETFDH, ETFRF1, ETV3, ETV5, ETV7, EVI5, EXO1, EXOC2, EXOC5, EXOC8,
EXOSC1, EXOSC10, EXOSC2, EXOSC4, EXOSC6, EXOSC8, EXOSC9, EXT2, EZH1, EZH2, F8, FAABTP, FADD, FADS1, FADS2, FAF1, FAHD1, FALEC, FAM133B, FAM151B-DT, FAM156A, FAM161A, FAM161B, FAM167A, FAM171A2,
FAM171B, FAM187A, FAM193B, FAM199X, FAM219A, FAM219B, FAM220A, FAM222A, FAM222B, FAM227A, FAM227B, FAM228B, FAM234B, FAM43A, FAM47E, FAM78A, FAM81A, FAN1, FANCL, FAR1, FARS2, FAU, FBL, FBN1, FBN1-DT,
FBN2, FBRS, FBRSL1, FBXL18, FBXL3, FBXL5, FBXO15, FBXO21, FBXO22, FBXO31, FBXO32, FBXO4, FBXO41, FBXO46, FBXO48, FBXO7, FBXO9, FBXW2, FBXW5, FBXW7, FCHSD2, FCRLB, FDFT1, FEM1B, FENDRR,
FER, FER1L4, FGD4, FGF20, FGF9, FGFR1, FGFR1OP2, FHDC1, FHOD3, FIGNL1, FILIP1L, FIP1L1, FIS1, FIZ1, FJX1, FKBP1A, FKBP2, FKBP7, FLJ30679, FLNC-AS1, FLYWCH1, FLYWCH2, FMC1, FMC1-LUC7L2, FMNL1,
FMO5, FNBP4, FNTA, FOCAD, FOCAD-AS1, FOSB, FOSL2, FOXA3, FOXD3-AS1, FOXF1, FOXN2, FPGT, FPGT-TNNI3K, FRAS1, FRMD8, FRY, FSAF1, FSIP1, FTCDNL1, FTSJ3, FTX, FUBP1, FUCA1, FUNDC2, FUT8,
FXR1, FYN, FYTTD1, FZD1, FZD2, FZD3, FZD4, FZD4-DT, FZD6, FZD8, FZR1, G3BP2, GAB3, GABARAPL1, GABPB1, GABRA6, GABRB2, GAK, GALNT10, GALNT14, GALNT18, GALNT7-DT, GAN, GANC, GAPDH,
GAR1, GAREM1, GARIN5A, GARRE1, GATA4, GATD1-DT, GATM, GBA1LP, GCA, GCC2, GCHFR, GCLM, GDF5, GDF7, GDPD5, GDPGP1, GEMIN2, GEMIN6, GEN1, GET1, GFOD1, GFOD2, GFPT1, GGA2, GGH,
GGNBP2, GGPS1, GID4, GINS1, GINS3, GIPC1, GIPC2, GIT2, GJB2, GJC1, GLCCI1, GLDC, GLE1, GLMP, GLS, GLT8D1, GLUL, GMCL1, GMPS, GNA11, GNAI2, GNAL, GNAS, GNAS-AS1, GNAZ,
GNB1L, GNB4, GNE, GNL1, GNPAT, GNPDA2, GNPTAB, GOLGA1, GOLGA2, GOLGA4, GOLGA8A, GOLGA8B, GOLIM4, GOPC, GORAB, GORASP1, GPAA1, GPATCH11, GPATCH8, GPBP1, GPBP1L1, GPHN, GPI, GPLD1, GPM6A,
GPM6B, GPN1, GPR101, GPR137, GPR166P, GPR87, GPRC5B, GPSM2, GPSM3, GPT2, GPX7, GRAMD1B, GRB2, GRHL1, GRHPR, GRIK4, GRIN2A, GRIN2C, GRK4, GRP, GRPEL2, GRWD1, GSE1, GSK3B, GSK3B-DT,
GSR, GSX2, GTF2B, GTF2F1, GTF2H3, GTF2IP4, GTF3A, GTF3C1, GTF3C5, GTPBP3, GTSE1, GTSE1-DT, GUK1, GUSBP11, GUSBP5, GVQW3, GXYLT1, GYG1, GYS1, GZF1, H1-2, H1-4, H1-9P, H2AC11, H2AC15,
H2AC6, H2AZ2-DT, H2BC11, H2BC15, H2BC18, H2BC4, H2BC8, H3-3A, H3-3B, H3C11, H3C12, H3C4, HACD1, HACL1, HACL2, HAGH, HAS3, HAT1, HAUS2, HAUS3, HAUS6, HAUS8, HAX1, HBS1L, HCG18,
HDAC10, HDAC3, HDHD2, HDHD3, HEATR3, HEATR5A, HEATR5A-DT, HEATR5B, HECTD1, HELQ, HEMK2, HENMT1, HEXA, HEXA-AS1, HEXD, HEXIM1, HEY1, HEY2, HEY2-AS1, HFE, HFM1, HGH1, HGS, HILPDA, HILPDA-AS1,
HINFP, HINT1, HIRA, HK2, HK2-DT, HLA-DMA, HLTF, HLTF-AS1, HMGB1, HMGB3P22, HMGCR, HMGN1, HMGN2, HMGXB3, HMGXB4, HMMR, HMOX2, HNRNPA0, HNRNPA1, HNRNPD, HNRNPDL, HNRNPH1, HNRNPH3, HNRNPK, HNRNPL,
HNRNPLL, HNRNPM, HNRNPU, HOOK2, HOOK3, HOTAIRM1, HOXA1, HOXA6, HOXA7, HOXB9, HP1BP3, HPSE, HS3ST3B1, HS6ST3, HSD11B1L, HSD11B2, HSD17B1, HSD17B4, HSD17B6, HSDL2, HSPA14, HSPA4, HSPA4L, HSPA6, HSPA9,
HSPB9, HSPD1, HSPE1, HSPE1-MOB4, HTATIP2, HTD2, HTR5BP, HTR7, HTT-AS, HYKK, HYLS1, HYOU1, IARS1, ICA1, ICA1L, ID2, IDE, IDH2, IDH3A, IDS, IER3, IFNAR1, IFT122, IFT172, IFT27,
IFT70A, IGF1R, IGF2BP2, IGFL4, IGFLR1, IGSF10, IGSF3, IL10RA, IL12A, IL1RAP, IL4I1, IL5, IL5RA, IL6R, ILF3, ILF3-DT, ILRUN, ILRUN-AS1, IMMP1L, IMMP2L, IMMT, IMPA2, ING1, ING3, INHBB,
INO80B, INO80C, INPP4B, INSM1, INTS10, INTS11, INTS13, INTS3, INTS7, IPO11, IPO4, IPO7, IPO9, IPO9-AS1, IQCC, IQCE, IQCH-AS1, IRAG1-AS1, IREB2, IRF1, IRF2, IRF2-DT, IRF2BP2, IRF2BPL, IRF3,
IRF4, IRGQ, IRX5, ISCU, ISL2, ISOC1, ITGAV, ITGB1, ITGB3BP, ITGB4, JADE1, JAGN1, JAM3, JMJD4, JMJD6, JPT2, JSRP1, JTB-DT, JUNB, KANK1, KANSL1, KANSL1-AS1, KANSL2, KARS1, KAT14,
KAT2A, KAT2B, KATNAL2, KATNIP, KAZALD1, KBTBD11, KBTBD11-AS1, KBTBD11-OT1, KBTBD12, KBTBD3, KBTBD6, KBTBD6-DT, KCNA2, KCNAB2, KCNC3, KCNH1, KCNIP2, KCNQ5, KCNS3, KCTD11, KCTD12, KCTD21-AS1, KDM1B, KDM3A, KDM3B
